Organism: Xenopus laevis
Source: Gene Ontology annotations
Aspect: molecular function
Evidence codes: IEA electronic annotation

Genes annotated directly (3):
- lacc1.L (laccase (multicopper oxidoreductase) domain containing 1 L homeolog): enables, IEA
- pnp.L: enables, IEA
- pnp.S: enables, IEA

Further genes annotated to more specific terms (1):
mtap.L

GO term: purine-nucleoside phosphorylase activity
Catalysis of the reaction: purine nucleoside + phosphate = purine + alpha-D-ribose 1-phosphate.
Identifier: GO:0004731
Parent terms: is a pentosyltransferase activity
Child terms with annotated genes: S-methyl-5-thioadenosine phosphorylase activity (2)
